Organism: Saccharomyces cerevisiae S288C
Source: Gene Ontology annotations
Aspect: molecular function
Evidence codes: IBA biological aspect of ancestor; IDA direct assay; IEA electronic annotation

Genes annotated directly (6):
- SAW1 (DNA-binding protein SAW1): enables, IEA
- VTS1 (Vts1p): enables, IDA PMID:20007605
- MPH1 (3'-5' DNA helicase): enables, IDA PMID:19181670
- ESC2 (Esc2p): enables, IDA PMID:26443850
- CCE1 (cruciform cutting endonuclease): enables, IBA
- MRS1 (Mrs1p): enables, IBA

GO term: flap-structured DNA binding
Binding to a flap structure in DNA. A DNA flap structure is one in which a single-stranded length of DNA or RNA protrudes from a double-stranded DNA molecule.
Identifier: GO:0070336
Parent terms: is a DNA binding
Child terms with annotated genes: 3'-flap-structured DNA binding (1); 5'-flap-structured DNA binding (1)
